ubiquitin binding
Candida parapsilosis CDC317, Gene Ontology annotations

Binding to ubiquitin, a protein that when covalently bound to other cellular proteins marks them for proteolytic degradation.

Identifier: GO:0043130
Parent terms: is a ubiquitin-like protein binding
Aspect: molecular function
Evidence codes: IEA electronic annotation

Genes annotated directly: enables, IEA (6):
- CPAR2_208570 (uncharacterized protein)
- CPAR2_401260 (DNA damage-responsive RNA polymerase-degradation factor)
- CPAR2_405340 (uncharacterized protein)
- CPAR2_405980 (uncharacterized protein)
- EGD2 (Egd2p)
- SHP1 (protein phosphatase regulator)
